Set: RNA METABOLISM AND NUCLEAR TRANSPORT REGULATION
Species: Homo sapiens
Database: Enrichr library CM4AI U2OS Protein Localization Assemblies
Set type: subunits of a protein complex or assembly
Resource: https://cm4ai.org/

Genes (22):
ARIH1, EWSR1, FIP1L1, HNRNPA2B1, HNRNPA3, HNRNPDL, HNRNPL, HNRNPR, HNRNPU, HNRNPUL2, KHDRBS3, MRE11, NUP54, PRMT1, PSME3, QKI, RBMXL1, SAFB, SAFB2, SRSF3, SYNCRIP, ZFR
